# death effector domain binding

Organism: Gallus gallus
Source: Gene Ontology annotations
Aspect: molecular function
Evidence codes: IEA electronic annotation

Binding to a DED domain (death effector domain) of a protein, a homotypic protein interaction module composed of a bundle of six alpha-helices that is related in structure to the death domain (DD).

Genes annotated directly (3):
- CASP10 (caspase 10): enables, IEA
- CASP8 (caspase 8): enables, IEA
- FADD (Fas associated via death domain): enables, IEA

Identifier: GO:0035877
Synonyms: DED binding
Parent terms: is a protein domain specific binding
